Organism: Drosophila melanogaster
Source: FlyBase phenotype annotations (phenotypic class, or the anatomical structure affected)

Genes whose perturbation gives this phenotype (9):
- Act88F (Actin 88F): Act88F<6> PMID:25583313
- Gyf (Gigyf): Gyf<MI00455> PMID:26086452
- l(1)16Fe (lethal (1) 16Fe): l(1)16Fe<1> PMID:9872957
- Mhc (Myosin heavy chain): Mhc<7> PMID:25583313
- mt:ATPase6 (mitochondrial ATPase subunit 6): mt:ATPase6<1> PMID:16421301
- park (parkin): park<25> PMID:23933751; park<2> PMID:16002472; park<1> PMID:16002472
- Pink1 (PTEN-induced putative kinase 1): Pink1<B9> PMID:25040725; Pink1<B9> PMID:23933751
- Rrp4 (Rrp4): Rrp4<c00021> PMID:31628467
- up (upheld): up<1> PMID:25583313

Further genes annotated to more specific terms (140):
Chchd2, ifm(2)RS6, Amph, Cf2, bas, tmod, ifm(2)RS5, ebd1, ifm(2)RS2, ewg, Ubc87F, dpp, Ndg, Chsy, shakB, Zasp52, clu, ifm(2)RU486, sesB, bru1, mir-980, Chro, cv, ifm(2)RU5, ifm(2)RU4,
N, fldA, fru, Fhos, Zasp67, cher, Dys, Dg, sei, myd, Tm2, SERCA, rumi, comt, VAChT, amx, ref(2)P, Rab32, stmA, Obsc, ChAT, ifm(2)RU536, twi, Lsd-2, ebd2,
Svip, ifm(2)RU7, fln, HDAC6, Fas3, Actn, fliI, dao, Mef2, Sply, Smn, Spg7, Mul1, mir-34, CPT2, ifm(2)RS10, scat, mys, Con, cac, Opa1, TfAP-2, east, sgll, mt:CoI,
ifm(2)RU6, Atpalpha, CanB2, Dfd, para, fbl, Scgdelta, mib2, ifm(2)RS4, SdhB, dsx, drpr, mcd2, ap, lin-28, Sirt1, srl, ifm(2)RS13, hpo, rho-7, ifm(2)RS11, mcd1, wap, ush, YME1L,
ifm(2)RS12, Mp, Ubx, Vps24, sls, ifm(2)RU8, Strn-Mlck, ifm(2)RU664, stnA, Zasp66, br, vg, sr, flw, slo, Pkcdelta, Brkd, sd, vtw, whd, Sod1, aperC, ifm(2)RS3, nAChRalpha6, ben,
ifm(2)RS1, ifm(2)RU3, ifm(2)RS9, wupA, Wnt2, Sema1a, Lsd-1, Cisd2, Swg, Flutter, ifm(2)RS14, Dhpr, pigs, porin, DAAM

Phenotype: adult somatic muscle cell
Any muscle cell (FBbt:00005074) that is part of some adult somatic muscle (FBbt:00058784).
Identifier: FBbt:00003259
Synonyms: adult skeletal muscle cell
Parent terms: is a somatic muscle cell; is a adult muscle cell; part of adult somatic muscle
Child terms with annotated genes: adult somatic muscle cell of head (4); adult somatic muscle cell of thorax (134); adult somatic muscle cell of abdomen (9); temporary eclosion muscle cell (5)
